# gamma-aminobutyric acid reuptake

Organism: Gallus gallus
Source: Gene Ontology annotations
Aspect: biological process
Evidence codes: IEA electronic annotation

The uptake of gamma-aminobutyric acid (GABA, 4-aminobutyrate) by neurons or glial cells. This process leads to inactivation and recycling of neurotransmitters.

Genes annotated directly (1):
- SLC6A1 (solute carrier family 6 member 1): involved in, IEA

Identifier: GO:0051936
Synonyms: GABA reuptake; gamma-aminobutyric acid uptake involved in synaptic transmission
Parent terms: is a gamma-aminobutyric acid transport; is a amino acid neurotransmitter reuptake
